Organism: Homo sapiens
Source: Enrichr library ARCHS4 TFs Coexp
Set type: genes whose expression correlates most with the named gene across public RNA-seq samples
Resource: http://amp.pharm.mssm.edu/archs4

Genes (299):
ABCB10, ABCE1, ABHD17B, AC019129.1, AC097374.2, ACADM, ACAP2, ACTR2, ADO, ADRA1B, AFG3L2, AGAP6, AGPS, ALYREF, ANKRD28, ANP32E, ANXA7, AP3S1, ARGLU1, ARHGAP15, ATL3, ATP11B, ATP11C, B3GNT2, B4GALT6,
BDH2P1, BMI1, BPNT2, BTF3, BTF3P9, C2orf69, C4orf46, CAPZA1, CASR, CBX3, CCDC138, CCNA2, CCT8, CD164, CDK5, CDK6, CDV3, CERK, CERKL, CGGBP1, CHM, CIROZ, CKS1BP7, CNOT1, CSTF2T,
CTC-451P13.1, CTPS1, CYP4F35P, DCK, DDX11L16, DDX21, DEPTOR, DIMT1, DNAAF2, DNTT, DOCK2, EAF1, ECD, EDEM1, EDEM3, EEF1A1, EEF1B2P7, EIF3E, EIF4B, EIF4E, ELK4, ENOX2, EPO, EPS15, ERBIN,
ERCC5, ERG, ETF1, FAM107B, FAM120A, FAM91A1, FASTKD5, FBXO3, FLT3, FNIP1, FRG1CP, FRG1FP, G3BP1, GABPA, GAD2, GHSR, GNA13, GOLPH3, GOPC, GP5, GPATCH1, GPR179, GS1-124K5.9, GTF2H3, GTSF1,
HEATR1, HHEX, HMGB1, HNRNPH1, HSP90AA4P, HSPA8P8, IARS1, IFI16, IKZF1, IKZF5, IL12RB2, IMPDH2, INS, INTS13, INTS14, IRF2BP2, KCNK16, KCNK17, KCNMB2, KCTD9, KLHL2, KRCC1, KRT8P7, LRRC75A, LRRFIP1,
LUZP6, MAN1A1, MAP3K2, MAPRE2, MBNL1, MCM6, MCMBP, MIER1, MOB1A, MOB1B, MSH5-SAPCD1, MTDH, MTERF4, MTPN, MYB, NAA50, NCKAP1L, NEK7, NIFKP3, NOC3L, NOP58, NPM1P23, NR0B1, NR3C1, NUDT19,
NUF2, NUP205, NUP50, OMA1, OR52N4, OSBPL8, PABPC1P4, PARVB, PBOV1, PCNA, PCNAP3, PDS5A, PFKFB2, PHACTR2, PHIP, PI4K2B, PIGK, PIK3AP1, PLB1, PM20D2, PPP1CC, PPP1R12A, PPP2R5E, PRDM11, PRICKLE2,
PRKD3, PRPS2, PSMA1, PTBP3, PTEN, PTGER2, PTP4A2, PYURF, RAG2, RB1, RBM3, RBPJP6, RIOX2, RNF6, RP11-118H4.1, RP11-24M17.3, RP11-256K7.1, RP11-294C11.5, RP11-313P13.4, RP11-365D23.4, RP11-382D8.3, RP11-402G3.4, RP11-405A12.1, RP11-454P7.3, RP11-460G11.2,
RP11-482L11.1, RP11-548K12.4, RP11-553D4.2, RP11-554D14.2, RP11-567G24.1, RP11-589F5.4, RP11-798K23.5, RP13-235E23.1, RP3-354N19.3, RP5-1106E3.1, RPL3, RPL35AP35, RPL4, RPL5, RPL5P3, RPL9P8, RPS2P44, RPS2P52, RPS3A, RPS3AP25, RPS3AP26, RPS3AP33, RPS3AP39, RPS3AP4, RPS3AP41,
RPS3AP44, RPS3AP5, RPS3AP6, RPS4X, RPS6, RRP1B, RWDD4, SAR1B, SART1, SCGN, SEPTIN6, SERBP1, SFXN4, SGPP1, SHISAL2B, SHLD2, SLC30A8, SLC71A2, SMAD5, SMC2, SMC4, SNTB1, SOCS4, SPCS3, SRSF1,
SRSF2, SSR3, STARD7, STT3B, SUZ12, SYNCRIP, TCHP, TES, TFB2M, TFDP1, THAP12, THUMPD1, TMED5, TMEM123, TMEM238, TMPO, TNFSF8, TOMM20P1, TOMM20P4, TOP2B, TOPBP1, TP53INP1, TPT1, TRA2A, TRIP12,
TRMT11, TSPAN2, TWF1, UBA2, UBA6, UBASH3B, UBP1, UFL1, UHMK1, UHRF1, UTP18, VPS36, VSTM5, WASHC4, WDR43, WIPF1, XPO1, XRCC3, ZBTB14, ZBTB44, ZC3H11A, ZDHHC2, ZNF367, ZNF550

Set: CBFB human tf ARCHS4 coexpression
